MFAP5 mediated ovarian cancer cell motility and invasiveness
Homo sapiens, Harmonizome dataset WikiPathways Pathways 2024

Link: https://www.wikipathways.org/pathways/WP3301.html
Set type: pathway
Association: protein-pathway associations from curated pathways
Measurement: association by literature curation

Genes (13):
- CREB1 (cAMP responsive element binding protein 1)
- ITGAV (integrin subunit alpha V)
- ITGB3 (integrin subunit beta 3)
- ITPR3 (inositol 1,4,5-trisphosphate receptor type 3)
- JUN (Jun proto-oncogene, AP-1 transcription factor subunit)
- MAPK1 (mitogen-activated protein kinase 1)
- MAPK3 (mitogen-activated protein kinase 3)
- MFAP5 (microfibril associated protein 5)
- PLCG1 (phospholipase C gamma 1)
- PRKCQ (protein kinase C theta)
- PTK2 (protein tyrosine kinase 2)
- RYR3 (ryanodine receptor 3)
- TNNC1 (troponin C1, slow skeletal and cardiac type)
